Organism: Mus musculus
Source: RegNetwork

Targets (51):
Acot8, Adgra1, Arhgap21, Arhgef5, Atp2b2, Atxn7, B3gnt1, Bcam, Bend3, Ccnl1, Cd160, Clcn3, Clock, Ddr1, Dnajb5, Dyrk1a, Epb41l1, Ets1, Gng5, Grk3, Gsk3b, Hspa12a, Hspa5, Jph3, Map3k11,
Mgat4b, mt-Co2, Myrf, Ndel1, Npas2, Pik3ip1, Pkn2, Plxna2, Pnpla6, Rorb, Rprd1a, Runx1, Saraf, Sat1, Sirt1, Slc25a37, Smad1, Sos2, Stk4, Stx4a, Taok1, Tmed1, Tom1l2, Zbtb18, Zfp579,
Zfp91

Regulator: mmu-miR-199b-5p
